MIXL1 (Mix paired-like homeobox)
Homo sapiens, ChEA3 tissue library, endocrine glands

Content: genes co-expressed with the factor in samples of this tissue

Co-expressed genes (300):
PDGFA CACNA1A SCYL3 LPAR4 HEPACAM GPR85 NCALD AC006509.7 ZNF688 LYPD4 PLEKHA3 ATAD3C RP11-113I24.1 CLDN11 MTHFD2P1 CDIN1 GMFB PCDHGA10 AC000367.1 BMPR1B SCIN LCMT2 SLC25A48 FGF23 ZNF302
DPP6 TNFSF13B PRRG3 NEUROD2 BTN3A2 FAM124A PPM1K RBFOX3 HS3ST1 PLAG1 NKX3-1 MYADML DIS3L ZNG1E ZNF26 GPM6A PRRT2 USP8 SLITRK2 RPSAP48 RASGEF1B DNMT3A GFOD1 UBE2N MSR1
PHACTR1 CARMIL1 PPM1N APOOL KLLN BACH2 RPS6KA6 SPATA4 KCNJ3 RPGRIP1 SINHCAFP3 LRRC69 SIX3 MARCHF6 NMD3 KLRK1 UBTFL11 KCNJ15 CHST5 RP3-499B10.3 KAT7 RP11-43P5.1 MOGAT3 NOVA1 MORN3
RP11-680E19.1 PLD5 BCDIN3D MYO15A PCDHB1 ARID3A STK31 MED19 TTC39C ST8SIA1 DDX4 HMGN1P14 EEF1A1P31 ANKS1B SHOX CELF4 RP11-462B18.1 SCGB2A2 VRK3 RP11-38O23.4 DPPA3 AC073055.2 SRGAP1 DNAH3 MIX23
ARHGEF26 GDPGP1 SEPTIN12 TCL1B CRB1 RAD52 ANKRD1 RP11-93O17.2 SALL4 HNF4A LRTM1 CICP27 DCD NOG CYP2C19 MAFF ARHGAP42P5 SP110 GP2 B3GAT2 PTGR3 MORC2 ME2 LIPH MARCKSL1P2
RBM22P2 AC008686.1 RP11-354K4.1 RP1-34L19.1 EFNA5 KNL1 HIF3A RPL12P13 RAB12 TEX11 SLITRK5 RPL23AP15 FANCD2 B3GNT7 GTF2IP13 YWHAQP5 ESRRB RP11-628J14.1 MYOG NDUFV3 EYA1 ARID5B SLC60A2P1 RP11-312J18.5 CTC-281F24.3
UBE2D4 KCNJ2 CCDC28A-AS1 SCLY GBP1P1 WIPF3 C3orf70 METTL2A PDCD4 COMMD4 CTD-2521M24.4 SLC3A1 FZD7 ZBTB8A BUB3P1 NOX4 BTBD7P1 CCDC170 AC005086.2 C14orf39 TTC17 RP13-93L13.2 USP27X BCL11A ZNF268
SCN11A AC111200.2 PGBD4 LAMB4 MAST4 DAW1 BUB1 CNKSR2 LMOD3 MAEL ERCC4 IL10 NPM1P40 BPNT1 ADAMTS4 SOX11 RP11-257K9.8 RP5-928E24.4 ZNF333 MARVELD3 RP11-694O4.1 RNF152 CFAP251 PINLYP RHOXF2B
TMBIM4 KCNH6 BUB1B C16orf54 DAAM1 CRX RNF122 MRPS23 DACT3 FGF8 CHMP4B DNAJB5P1 NABP1 CPEB1 PRXL2C AXL ATP5F1EP2 H2AC1 MTND4P6 DNAJC21 RP11-484L7.1 AL353898.1 CNOT9 RNF168 GPLD1
TPM4P1 VLDLR RP11-44M6.3 SLC2A4 CCNI2 FOXP1 PAN3 KHDC3L ZNF570 SSH1 RP11-324H7.1 LRRC4C SPATA22 CREG2 RPS4XP9 RPS24P13 CD47 CEP76 TUBB8 IL5RA ZC2HC1C EMP2 TBX6 SENP2 MARVELD2
GABBR2 RHOXF2 LPIN3 PRAME CNDP1 GPR83 CYLC2 RPL6P25 RP11-290O12.1 HS3ST3B1 AFMID MLLT3 CALM2P2 RP11-266L9.1 DNAJC5B RPS3AP1 FHP1 RP11-123M21.2 RP11-366M4.17 RPL12P34 CCR6 SCRG1 RP11-138H8.4 NEUROD1 THRB
PRR16 RPS24P17 OR3A1 LLNLF-187D8.1 RP11-1072N2.2 RP13-580B18.2 SSR1 DNAJC5G SPO11 HMGA1P3 ENSAP1 AC098831.4 ACTG1P19 LUZP4 OR8B7P GABARAPL3 PAX3 HORMAD2 OR13C3 RHEBL1 CRIPT RP11-560B16.5 RP11-467L19.8 OR8B6P DDX50P2
